# Brush cell (Tuft cell), Lung

Organism: Homo sapiens
Source: CellMarker 2.0
Tissue: Lung
Condition: normal

Marker genes (84):
- ACADSB (acyl-CoA dehydrogenase short/branched chain): single-cell sequencing (PMID 30069046)
- ACSL4 (acyl-CoA synthetase long chain family member 4): single-cell sequencing (PMID 30069046)
- ADA (adenosine deaminase): single-cell sequencing (PMID 30069046)
- ADAM10 (ADAM metallopeptidase domain 10): single-cell sequencing (PMID 30069046)
- AEN (apoptosis enhancing nuclease): single-cell sequencing (PMID 30069046)
- AFAP1 (actin filament associated protein 1): single-cell sequencing (PMID 30069046)
- AHCY (adenosylhomocysteinase): single-cell sequencing (PMID 30069046)
- ALPL (alkaline phosphatase, biomineralization associated): single-cell sequencing (PMID 30069046)
- ANXA1 (annexin A1): single-cell sequencing (PMID 30069046)
- ANXA4 (annexin A4): single-cell sequencing (PMID 30069046)
- ASCL1 (achaete-scute family bHLH transcription factor 1): single-cell sequencing (PMID 30069046)
- ASCL2 (achaete-scute family bHLH transcription factor 2): single-cell sequencing (PMID 30069046)
- ATP11C (ATPase phospholipid transporting 11C (ATP11C blood group)): single-cell sequencing (PMID 30069046)
- AZGP1 (alpha-2-glycoprotein 1, zinc-binding): single-cell sequencing (PMID 30069046)
- CCNJ (cyclin J): single-cell sequencing (PMID 30069046)
- CPE (carboxypeptidase E): single-cell sequencing (PMID 30069046)
- CRYM (crystallin mu): single-cell sequencing (PMID 30069046)
- DIP2B (DIP2 acetate--CoA ligase B (putative)): single-cell sequencing (PMID 30069046)
- EPB41L4A-AS1 (EPB41L4A antisense RNA 1): single-cell sequencing (PMID 30069046)
- FAM117B (family with sequence similarity 117 member B): single-cell sequencing (PMID 30069046)
- FBRSL1 (fibrosin like 1): single-cell sequencing (PMID 30069046)
- FGF1 (fibroblast growth factor 1): single-cell sequencing (PMID 30069046)
- FMNL2 (formin like 2): single-cell sequencing (PMID 30069046)
- FOXK2 (forkhead box K2): single-cell sequencing (PMID 30069046)
- FRAT2 (FRAT regulator of Wnt signaling pathway 2): single-cell sequencing (PMID 30069046)
- GRAMD1A (GRAM domain containing 1A): single-cell sequencing (PMID 30069046)
- GYS2 (glycogen synthase 2): single-cell sequencing (PMID 30069046)
- HDAC2 (histone deacetylase 2): single-cell sequencing (PMID 30069046)
- HES6 (hes family bHLH transcription factor 6): single-cell sequencing (PMID 30069046)
- HOMER3 (homer scaffold protein 3): single-cell sequencing (PMID 30069046)
- HOTAIRM1 (HOXA transcript antisense RNA, myeloid-specific 1): single-cell sequencing (PMID 30069046)
- HOXA1 (homeobox A1): single-cell sequencing (PMID 30069046)
- HSPD1 (heat shock protein family D (Hsp60) member 1): single-cell sequencing (PMID 30069046)
- ID2 (inhibitor of DNA binding 2): single-cell sequencing (PMID 30069046)
- IL1B (interleukin 1 beta): single-cell sequencing (PMID 30069046)
- IL23A (interleukin 23 subunit alpha): single-cell sequencing (PMID 30069046)
- INPP5B (inositol polyphosphate-5-phosphatase B): single-cell sequencing (PMID 30069046)
- IRAG2 (inositol 1,4,5-triphosphate receptor associated 2): reported as LRMP; single-cell sequencing (PMID 30069046)
- KCNN3 (potassium calcium-activated channel subfamily N member 3): single-cell sequencing (PMID 30069046)
- KDM6B (lysine demethylase 6B): single-cell sequencing (PMID 30069046)
- KYNU (kynureninase): single-cell sequencing (PMID 30069046)
- LFNG (LFNG O-fucosylpeptide 3-beta-N-acetylglucosaminyltransferase): single-cell sequencing (PMID 30069046)
- LOC101927318: single-cell sequencing (PMID 30069046)
- LOC644961: single-cell sequencing (PMID 30069046)
- MAFF (MAF bZIP transcription factor F): single-cell sequencing (PMID 30069046)
- MIAT (myocardial infarction associated transcript): single-cell sequencing (PMID 30069046)
- MLLT11 (MLLT11 transcription factor 7 cofactor): single-cell sequencing (PMID 30069046)
- MYC (MYC proto-oncogene, bHLH transcription factor): single-cell sequencing (PMID 30069046)
- NAV1 (neuron navigator 1): single-cell sequencing (PMID 30069046)
- NDC1 (NDC1 transmembrane nucleoporin): single-cell sequencing (PMID 30069046)
- NFATC3 (nuclear factor of activated T cells 3): single-cell sequencing (PMID 30069046)
- NIFK (nucleolar protein interacting with the FHA domain of MKI67): single-cell sequencing (PMID 30069046)
- NIP7 (nucleolar pre-rRNA processing protein NIP7): single-cell sequencing (PMID 30069046)
- NKX3-1 (NK3 homeobox 1): single-cell sequencing (PMID 30069046)
- NONO (non-POU domain containing octamer binding): single-cell sequencing (PMID 30069046)
- NOS2 (nitric oxide synthase 2): single-cell sequencing (PMID 30069046)
- NREP (neuronal regeneration related protein): single-cell sequencing (PMID 30069046)
- ODC1 (ornithine decarboxylase 1): single-cell sequencing (PMID 30069046)
- PDXP (pyridoxal phosphatase): single-cell sequencing (PMID 30069046)
- POU2AF3 (POU class 2 homeobox associating factor 3): single-cell sequencing (PMID 30069046)
- POU2F3 (POU class 2 homeobox 3): single-cell sequencing (PMID 30069046)
- PPP1R14B (protein phosphatase 1 regulatory inhibitor subunit 14B): single-cell sequencing (PMID 30069046)
- PRDM1 (PR/SET domain 1): single-cell sequencing (PMID 30069046)
- RAD51L3-RFFL (RAD51L3-RFFL readthrough): single-cell sequencing (PMID 30069046)
- RAPGEF5 (Rap guanine nucleotide exchange factor 5): single-cell sequencing (PMID 30069046)
- RASSF6 (Ras association domain family member 6): single-cell sequencing (PMID 30069046)
- RCOR1 (REST corepressor 1): single-cell sequencing (PMID 30069046)
- RFFL (ring finger and FYVE like domain containing E3 ubiquitin protein ligase): single-cell sequencing (PMID 30069046)
- RNF183 (ring finger protein 183): single-cell sequencing (PMID 30069046)
- RTCB (RNA 2',3'-cyclic phosphate and 5'-OH ligase): single-cell sequencing (PMID 30069046)
- SH3BP4 (SH3 domain binding protein 4): single-cell sequencing (PMID 30069046)
- SKAP2 (src kinase associated phosphoprotein 2): single-cell sequencing (PMID 30069046)
- SLC16A1 (solute carrier family 16 member 1): single-cell sequencing (PMID 30069046)
- SNHG1 (small nucleolar RNA host gene 1): single-cell sequencing (PMID 30069046)
- SORL1 (sortilin related receptor 1): single-cell sequencing (PMID 30069046)
- SOX4 (SRY-box transcription factor 4): single-cell sequencing (PMID 30069046)
- SPTSSB (serine palmitoyltransferase small subunit B): single-cell sequencing (PMID 30069046)
- TMEM185B (transmembrane protein 185B): single-cell sequencing (PMID 30069046)
- TOMM20 (translocase of outer mitochondrial membrane 20): single-cell sequencing (PMID 30069046)
- TSN (translin): single-cell sequencing (PMID 30069046)
- TUBB2B (tubulin beta 2B class IIb): single-cell sequencing (PMID 30069046)
- TUBB3 (tubulin beta 3 class III): single-cell sequencing (PMID 30069046)
- XPO5 (exportin 5): single-cell sequencing (PMID 30069046)
- YBX1 (Y-box binding protein 1): single-cell sequencing (PMID 30069046)

Cell Ontology: CL:0002204
Papers: A single-cell atlas of the airway epithelium reveals the CFTR-rich pulmonary ionocyte. Nature 2018 (PMID 30069046)
